Organism: Xenopus laevis
Source: Alliance of Genome Resources disease annotations
Evidence codes: IEA electronic annotation

Associated genes (14):
- edn1.S (endothelin 1 S homeolog): implicated via orthology, IEA based on EDN1 (Hsa)
- edn1.L (endothelin 1 L homeolog): implicated via orthology, IEA based on EDN1 (Hsa)
- csf3.L (colony stimulating factor 3 L homeolog): implicated via orthology, IEA based on CSF3 (Hsa)
- hgf.S (hepatocyte growth factor S homeolog): implicated via orthology, IEA based on HGF (Hsa)
- ep300.S (E1A binding protein p300 S homeolog): implicated via orthology, IEA based on EP300 (Hsa)
- fgf2.S (fibroblast growth factor 2 S homeolog): implicated via orthology, IEA based on FGF2 (Hsa)
- bdnf.S (brain-derived neurotrophic factor S homeolog): implicated via orthology, IEA based on BDNF (Hsa)
- bdnf.L (brain-derived neurotrophic factor L homeolog): implicated via orthology, IEA based on BDNF (Hsa)
- nbas.L (NBAS subunit of NRZ tethering complex L homeolog): implicated via orthology, IEA based on NBAS (Hsa)
- csf3.S (colony stimulating factor 3 S homeolog): implicated via orthology, IEA based on CSF3 (Hsa)
- ep300.L (E1A binding protein p300 L homeolog): implicated via orthology, IEA based on EP300 (Hsa)
- fgf2.L (fibroblast growth factor 2 L homeolog): implicated via orthology, IEA based on FGF2 (Hsa)
- hgf.L (hepatocyte growth factor L homeolog): implicated via orthology, IEA based on HGF (Hsa)
- knstrn.L (kinetochore localized astrin (SPAG5) binding protein L homeolog): implicated via orthology, IEA based on KNSTRN (Hsa)

Further genes annotated to more specific terms (158):
rab3gap2.L, mtpap.L, slc44a1.S, hif1a.S, cat.L, crp.4.L, clu.L, nr2f1.L, tbk1.S, efemp1.L, vegfa.L, igf1.L, chp1.S, wfs1.S, crp.L, igf1.S, nefl.S, nefh.S, adrb1.L, aqp4.L, ephx1.S, sod2.L, nf1.L, crp.2.L, adrb1.S,
rab3gap1.L, flt1.L, sdha.S, pax6.S, opa1.L, cat.2.L, apoe.L, rtn4ip1.L, ephx1.L, ssbp1.S, nphp1.L, cask.L, mars2.L, cisd2.L, tnf.L, vegfa.S, sod1.S, mfrp.L, serpinf1.L, tbk1.L, nefh.L, znhit3.L, fdxr.S, nr2f1.S, cep290.L,
hif1a.L, ace.L, prickle3.L, sod1.L, chp1.L, sacs.L, yme1l1.S, myoc.S, polg2.L, itgb3.L, vamp1.S, wfs1.L, optn.S, fdx2.S, sec31a.L, f5.L, nos3.L, flt1.S, polg2.S, borcs8.S, dnm1l.S, mecr.L, opa1.S, tp53.L, kif1c.S,
sod2.S, cask.S, gstm1.S, cisd2.S, pax6.L, timm8a.L, ssbp1.L, rbmx.S, yme1l1.L, rpgrip1.L, prps1.L, kdr.L, mcat.L, tbc1d20.L, rab18.L, mmp9.2.L, epo.L, prickle3.S, chia.S, tmem126a.L, snf8.S, cav2.S, vamp1.L, cav1.L, opa3.L,
mief1.S, nkx6-2.L, slc44a1.L, optn.L, mmp9.2.S, nkx6-2.S, antxr1.S, cav2.L, parl.L, antxr1.L, apoa4.L, dnm1l.L, chit1.S, gstt1.L, iqcb1.L, apoa4.S, nf1.S, nphp4.2.L, rbmx.L, tbc1d20.S, itf54.S, fdxr.L, rab3gap1.S, coq4.L, aco2.S,
mcat.S, afg3l2.L, aco2.L, myoc.L, crp.2.S, opa3.S, tnf.S, mmp9.S, mthfr.L, rab18.S, nefl.L, tbce.L, tp53.S, il6.S, rpgrip1.S, cat.3.S, cat.2.S, efemp1.S, snf8.L, iqcb1p.S, cat.3.L, il6.L, itf54.L, sdha.L, epo.S,
mecr.S, aqp4.S, cav1.S, mief1.L, kdr.S, mthfr.S, fdx2.L, apoe.S

Disease: optic nerve disease
A cranial nerve disease that is located in the optic nerve.
Identifier: DOID:1891
Synonyms: cranial nerve II diseases; cranial nerve II disorder; disorder of the second nerve; Neural Optical Lesion; neural-optical lesions; Optic Disk Disorder
Parent terms: is a eye disease; is a cranial nerve disease
Child terms with annotated genes: bilateral optic nerve hypoplasia (2); anterior ischemic optic neuropathy (12); optic neuritis (37); low tension glaucoma (28); optic disk drusen (3); optic nerve neoplasm (2); optic atrophy (91)
